RNA cap binding complex (GO:0034518)
Homo sapiens, miEAA, GO Annotations indirect mature

microRNAs (119):
hsa-let-7a-5p, hsa-let-7e-5p, hsa-miR-103b, hsa-miR-10a-3p, hsa-miR-10a-5p, hsa-miR-10b-5p, hsa-miR-122-5p, hsa-miR-1251-3p, hsa-miR-1303, hsa-miR-143-5p, hsa-miR-192-5p, hsa-miR-193a-5p, hsa-miR-194-3p, hsa-miR-19b-3p, hsa-miR-214-5p, hsa-miR-215-5p, hsa-miR-24-3p, hsa-miR-26b-5p, hsa-miR-27a-3p, hsa-miR-27b-3p, hsa-miR-31-3p, hsa-miR-3121-3p, hsa-miR-3135b, hsa-miR-3150b-3p, hsa-miR-3153,
hsa-miR-339-5p, hsa-miR-34a-5p, hsa-miR-3612, hsa-miR-3613-3p, hsa-miR-3652, hsa-miR-3664-5p, hsa-miR-3674, hsa-miR-3689d, hsa-miR-3692-5p, hsa-miR-377-5p, hsa-miR-3925-3p, hsa-miR-4261, hsa-miR-4293, hsa-miR-431-5p, hsa-miR-4421, hsa-miR-4423-5p, hsa-miR-4430, hsa-miR-4443, hsa-miR-4481, hsa-miR-455-3p, hsa-miR-4662a-5p, hsa-miR-4668-5p, hsa-miR-4676-5p, hsa-miR-4684-5p, hsa-miR-4693-3p,
hsa-miR-4704-3p, hsa-miR-4714-5p, hsa-miR-4719, hsa-miR-4722-5p, hsa-miR-4732-5p, hsa-miR-4745-5p, hsa-miR-4781-3p, hsa-miR-4784, hsa-miR-4786-3p, hsa-miR-4789-3p, hsa-miR-483-5p, hsa-miR-504-3p, hsa-miR-513a-5p, hsa-miR-514a-5p, hsa-miR-516b-5p, hsa-miR-518c-5p, hsa-miR-5192, hsa-miR-520a-5p, hsa-miR-525-5p, hsa-miR-532-5p, hsa-miR-548c-3p, hsa-miR-5589-3p, hsa-miR-5690, hsa-miR-5693, hsa-miR-5698,
hsa-miR-5699-3p, hsa-miR-570-3p, hsa-miR-575, hsa-miR-593-3p, hsa-miR-6071, hsa-miR-6086, hsa-miR-6134, hsa-miR-6165, hsa-miR-642a-3p, hsa-miR-642b-3p, hsa-miR-6499-3p, hsa-miR-650, hsa-miR-6501-5p, hsa-miR-6514-3p, hsa-miR-6516-5p, hsa-miR-655-5p, hsa-miR-665, hsa-miR-6732-3p, hsa-miR-6733-5p, hsa-miR-6739-5p, hsa-miR-6758-5p, hsa-miR-6781-5p, hsa-miR-6811-3p, hsa-miR-6818-3p, hsa-miR-6832-5p,
hsa-miR-6849-3p, hsa-miR-6851-5p, hsa-miR-6854-5p, hsa-miR-6856-5p, hsa-miR-6858-3p, hsa-miR-6866-5p, hsa-miR-6877-5p, hsa-miR-6880-5p, hsa-miR-6882-3p, hsa-miR-6895-3p, hsa-miR-7-1-3p, hsa-miR-7-2-3p, hsa-miR-744-3p, hsa-miR-766-3p, hsa-miR-7705, hsa-miR-7847-3p, hsa-miR-7977, hsa-miR-877-5p, hsa-miR-93-3p
